Organism: Mus musculus
Source: Mouse Genome Informatics, Mammalian Phenotype annotations of single-gene genotypes

Genes whose perturbation gives this phenotype (4):
- Cxxc1 (CXXC finger protein 1): Cxxc1<tm1Skk>/Cxxc1<tm1Skk> PMID:11604496
- Gdf3 (growth differentiation factor 3): Gdf3<tm1Mms>/Gdf3<tm1Mms> PMID:16368929
- Smad2 (SMAD family member 2): Smad2<tm1Rob>/Smad2<tm1Rob> PMID:9529255
- Smarcc1 (SWI/SNF related BAF chromatin remodeling complex subunit C1): Smarcc1<tm1Rhs>/Smarcc1<tm1Rhs> PMID:11604513

Phenotype: absent endoderm
absence of the innermost of the three primary germ layers of the embryo (the others being mesoderm and ectoderm) that is formed during gastrulation
Identifier: MP:0013207
Synonyms: absent definitive endoderm; absent entoderm
Parent terms: is a abnormal endoderm morphology
